LINC00857 (long independently transcribed non-coding RNA 857)
Homo sapiens, LncTarD

Positively regulated targets (2):
- FOXK1 (forkhead box K1): Triple-negative breast cancer, interact with protein, cell proliferation(+);cell migration(+); PMID 32138762
- SPAG5 (sperm associated antigen 5): Lung adenocarcinoma, ceRNA(miR-1179), cell proliferation(+);cell growth(+);glycolysis(+);apoptosis process(-); PMID 31667785
